Organism: Homo sapiens
Source: Harmonizome dataset GeneRIF Biological Term Annotations
Set type: biological term
Association: gene-biological term associations from literature-supported statements describing functions of genes
Measurement: association by literature curation

Genes (8):
TFE3 SLC2A1 PRAM1 MSLN TTR MCOLN1 HK2 CTNS

Set: falsepositive
